Disease: dilated cardiomyopathy 1B
Species: Mus musculus
Database: Alliance of Genome Resources disease annotations
Description: A dilated cardiomyopathy that has material basis in variation in the chromosome region 9q13.
Identifier: DOID:0110443
Synonyms: CMD1B; CMPD1; familial dilated cardiomyopathy 1; familial hypokinetic dilated cardiomyopathy; FDC1
Parent terms: is a autosomal dominant disease; is a dilated cardiomyopathy
Evidence codes: IEA electronic annotation

Associated genes (1):
- Fktn (fukutin): implicated via orthology, IEA based on FKTN (Hsa)
